Phenotype: calcified aortic arch
Species: Mus musculus
Database: Mouse Genome Informatics, Mammalian Phenotype annotations of single-gene genotypes
Description: pathologic deposition of calcium salts in the convex portion of the aorta between the ascending and descending parts of the aorta
Identifier: MP:0010524
Parent terms: is a abnormal aortic arch morphology; is a calcified thoracic aorta

Genes whose perturbation gives this phenotype (1):
- Lmna (lamin A): Lmna<tm1.1Otin>/Lmna<+> PMID:23690466
